Organism: Homo sapiens
Source: GeneSigDB
Tissue: Lung
Study organism: Human
Platform: miRNA Array
Source paper: PMID 20068076, SuppTable11a1

Genes (32):
- MIR103A1 (microRNA 103a-1)
- MIR107 (microRNA 107)
- MIR130A (microRNA 130a)
- MIR134 (microRNA 134)
- MIR146A (microRNA 146a)
- MIR16-1 (microRNA 16-1)
- MIR17 (microRNA 17)
- MIR18A (microRNA 18a)
- MIR191 (microRNA 191)
- MIR195 (microRNA 195)
- MIR20B (microRNA 20b)
- MIR215 (microRNA 215)
- MIR25 (microRNA 25)
- MIR26B (microRNA 26b)
- MIR29B1 (microRNA 29b-1)
- MIR302C (microRNA 302c)
- MIR34A (microRNA 34a)
- MIR34C (microRNA 34c)
- MIR491 (microRNA 491)
- MIR502 (microRNA 502)
- MIR513A1 (microRNA 513a-1)
- MIR557 (microRNA 557)
- MIR564 (microRNA 564)
- MIR574 (microRNA 574)
- MIR638 (microRNA 638)
- MIR663A (microRNA 663a)
- MIR92B (microRNA 92b)
- MIR93 (microRNA 93)
- MIRLET7A1 (microRNA let-7a-1)
- MIRLET7D (microRNA let-7d)
- MIRLET7E (microRNA let-7e)
- MIRLET7G (microRNA let-7g)

Signature: Lung_Landi10_33genes
SuppTable 11a: MicroRNAs associated with mortality risk for early stage squamous cell carcinoma in male smokers
